negative regulation of interleukin-1 production
Macaca mulatta, Gene Ontology annotations

Any process that stops, prevents, or reduces the frequency, rate, or extent of interleukin-1 production.

Identifier: GO:0032692
Synonyms: down regulation of interleukin-1 production; down-regulation of interleukin-1 production; downregulation of interleukin-1 production; negative regulation of IL-1 production
Parent terms: is a negative regulation of cytokine production; is a regulation of interleukin-1 production
Regulates: negatively regulates interleukin-1 production
Child terms with annotated genes: negative regulation of interleukin-1 beta production (19)
Aspect: biological process
Evidence codes: IEA electronic annotation; ISS sequence or structural similarity

Genes annotated directly (4):
- GAS6 (growth arrest specific 6): involved in, IEA; ISS
- PML (PML nuclear body scaffold): involved in, IEA
- NR1H4 (nuclear receptor subfamily 1 group H member 4): involved in, IEA
- NLRP12 (NLR family pyrin domain containing 12): involved in, IEA

Further genes annotated to more specific terms (18):
APOA1, ARRB2, CARD18, CD33, CPTP, ELF4, FFAR1, FFAR4, GHSR, GSTP1, IGF1, MEFV, NLRP7, PYDC2, SERPINB1, TNFAIP3, TREM2, ZC3H12A
